microRNA set: Competing endogenous RNAs (ceRNAs) regulate PTEN translation
Species: Homo sapiens
Database: miEAA, miRPathDB Reactome mature

microRNAs (79):
hsa-let-7b-5p hsa-miR-1-5p hsa-miR-103a-3p hsa-miR-106a-5p hsa-miR-106b-5p hsa-miR-107 hsa-miR-126-5p hsa-miR-1286 hsa-miR-130a-3p hsa-miR-130b-3p hsa-miR-148a-3p hsa-miR-148b-3p hsa-miR-152-3p hsa-miR-17-5p hsa-miR-1825 hsa-miR-185-5p hsa-miR-195-5p hsa-miR-19a-3p hsa-miR-19b-3p hsa-miR-20a-5p hsa-miR-20b-5p hsa-miR-2115-5p hsa-miR-212-3p hsa-miR-26a-5p hsa-miR-299-5p
hsa-miR-301a-3p hsa-miR-301b-3p hsa-miR-30c-5p hsa-miR-30d-5p hsa-miR-31-5p hsa-miR-3121-3p hsa-miR-320c hsa-miR-330-3p hsa-miR-3616-3p hsa-miR-3619-3p hsa-miR-3666 hsa-miR-3678-3p hsa-miR-382-3p hsa-miR-3942-5p hsa-miR-421 hsa-miR-4295 hsa-miR-4306 hsa-miR-4509 hsa-miR-4528 hsa-miR-454-3p hsa-miR-4643 hsa-miR-4644 hsa-miR-4659a-3p hsa-miR-4659b-3p hsa-miR-4666a-5p
hsa-miR-4703-5p hsa-miR-4776-5p hsa-miR-4795-3p hsa-miR-484 hsa-miR-497-5p hsa-miR-5002-5p hsa-miR-5094 hsa-miR-516a-3p hsa-miR-516b-3p hsa-miR-519d-3p hsa-miR-548v hsa-miR-582-5p hsa-miR-6076 hsa-miR-619-5p hsa-miR-6506-5p hsa-miR-652-3p hsa-miR-6756-5p hsa-miR-6766-5p hsa-miR-6782-3p hsa-miR-6794-3p hsa-miR-6797-3p hsa-miR-6804-5p hsa-miR-6828-3p hsa-miR-6841-3p hsa-miR-6856-5p
hsa-miR-7162-5p hsa-miR-8485 hsa-miR-93-5p hsa-miR-99a-5p
